developmental and epileptic encephalopathy 111
Drosophila melanogaster, Alliance of Genome Resources disease annotations

A developmental and epileptic encephalopathy that is characterized by early-onset refractory seizures, global developmental delay, hypotonia, impaired gross motor development, impaired intellectual development, and absent speech and that has material basis in homozygous mutation in the DEPDC5 gene on chromosome 22q12.

Identifier: DOID:0051083
Synonyms: DEE111
Parent terms: is a autosomal recessive disease; is a developmental and epileptic encephalopathy
Evidence codes: IEA electronic annotation

Associated genes (1):
- Iml1 (Increased minichromosome loss 1): implicated via orthology, IEA based on DEPDC5 (Hsa)
